Organism: Homo sapiens
Source: Enrichr library GO Biological Process 2026
Set type: genes annotated to a Gene Ontology biological process
Resource: http://www.geneontology.org/

Genes (18):
- ACACA (acetyl-CoA carboxylase alpha)
- ACACB (acetyl-CoA carboxylase beta)
- ACAT1 (acetyl-CoA acetyltransferase 1)
- ACLY (ATP citrate lyase)
- ACOT12 (acyl-CoA thioesterase 12)
- ACSS1 (acyl-CoA synthetase short chain family member 1)
- ACSS2 (acyl-CoA synthetase short chain family member 2)
- DIP2A (DIP2 acetate--CoA ligase A)
- HMGCS1 (3-hydroxy-3-methylglutaryl-CoA synthase 1)
- HMGCS2 (3-hydroxy-3-methylglutaryl-CoA synthase 2)
- MLYCD (malonyl-CoA decarboxylase)
- MVD (mevalonate diphosphate decarboxylase)
- MVK (mevalonate kinase)
- NME1 (NME/NM23 nucleoside diphosphate kinase 1)
- NUDT7 (nudix hydrolase 7)
- NUDT8 (nudix hydrolase 8)
- PMVK (phosphomevalonate kinase)
- PPCS (phosphopantothenoylcysteine synthetase)

Gene set: Acetyl-CoA Metabolic Process (GO:0006084)
